KEGG_OTHER_GLYCAN_DEGRADATION
Homo sapiens, MSigDB 2026.2.Hs, KEGG legacy pathways

Other glycan degradation

Exact source: hsa00511

Members (16):
HEXA MAN2B1 FUCA2 NEU2 NEU4 FUCA1 GLB1 MAN2C1 MANBA HEXB MAN2B2 NEU3 ENGASE NEU1 AGA GBA1
